Organism: Pseudomonas aeruginosa PAO1
Source: Gene Ontology annotations
Aspect: molecular function
Evidence codes: IEA electronic annotation

Genes annotated directly (1):
- PA1110 (hypothetical protein): enables, IEA

GO term: 23S rRNA pseudouridine(2604) synthase activity
Catalysis of the reaction: uridine(2604) in 23S rRNA = pseudouridine(2604) in 23S rRNA.
Identifier: GO:0160138
Parent terms: is a rRNA pseudouridine synthase activity
